Organism: Sus scrofa
Source: Gene Ontology annotations
Aspect: biological process
Evidence codes: IBA biological aspect of ancestor; IEA electronic annotation; ISS sequence or structural similarity

Genes annotated directly (5):
- F5: involved in, IEA; IBA
- F7: involved in, IEA; IBA
- F9: involved in, IEA; IBA; ISS
- VKORC1 (vitamin K epoxide reductase complex subunit 1): involved in, IBA; IEA
- VWF (von Willebrand factor): involved in, IBA; IEA; ISS

Genes annotated directly: involved in, IEA (28):
F2, PLG, F2R, FGB, FGL1, FGG, SERPIND1, ANGPTL1, FGA, F2RL2, ANGPT4, F2RL1, GP1BB, PROC, F11, F10, P2RY12, ANGPTL6, F2RL3, ANGPT1, TFPI2, ANGPTL7, F3, ANGPT2, ANGPTL4,
ANGPTL3, ANGPTL2, TFPI

Genes annotated directly: involved in, IBA (4):
F13B, MPIG6B, HGFAC, F12

Further genes annotated to more specific terms (32):
- ADRA2A (adrenoceptor alpha 2A)
- ADRA2B (adrenoceptor alpha 2B)
- ADRA2C (adrenoceptor alpha 2C)
- APOH (apolipoprotein H)
- AXL (AXL receptor tyrosine kinase)
- BLOC1S4 (biogenesis of lysosomal organelles complex 1 subunit 4)
- CD40LG (CD40 ligand)
- ENTPD1 (ectonucleoside triphosphate diphosphohydrolase 1)
- F13A1
- F8
- FERMT3 (FERM domain containing kindlin 3)
- FN1 (fibronectin 1)
- GATA1 (GATA binding protein 1)
- GP5 (glycoprotein V platelet)
- GP9 (glycoprotein IX platelet)
- HRG (histidine rich glycoprotein)
- ITGB3 (integrin subunit beta 3)
- ITPR3 (inositol 1,4,5-trisphosphate receptor type 3)
- LOC100520680 (platelet factor 4)
- P2RY1 (purinergic receptor P2Y1)
- PDGFRA (platelet derived growth factor receptor alpha)
- PEAR1 (platelet endothelial aggregation receptor 1)
- PPIA (peptidylprolyl isomerase A)
- RAP2B (RAP2B, member of RAS oncogene family)
- RASA3 (RAS p21 protein activator 3)
- STXBP1 (syntaxin binding protein 1)
- STXBP3 (syntaxin binding protein 3)
- THBS1 (thrombospondin 1)
- TREML1 (triggering receptor expressed on myeloid cells like 1)
- TUBB1 (tubulin beta 1 class VI)
- TYRO3 (TYRO3 protein tyrosine kinase)
- UBASH3B (ubiquitin associated and SH3 domain containing B)

GO term: blood coagulation
The sequential process in which the multiple coagulation factors of the blood interact, ultimately resulting in the formation of an insoluble fibrin clot; it may be divided into three stages: stage 1, the formation of intrinsic and extrinsic prothrombin converting principle; stage 2, the formation of thrombin; stage 3, the formation of stable fibrin polymers.
Identifier: GO:0007596
Synonyms: blood clotting
Parent terms: is a hemostasis; is a coagulation; part of wound healing
Child terms with annotated genes: platelet activation (33); blood coagulation, fibrin clot formation (11)
